ubiquitin-specific protease binding
Homo sapiens, Harmonizome dataset GO Molecular Function Annotations 2025

Interacting selectively and non-covalently with a ubiquitin-specific protease. (Gene Ontology, GO_1990381)

Link: http://amigo.geneontology.org/amigo/term/GO:1990381
Set type: molecular function
Association: gene-molecular function associations from curated gene annotations
Measurement: association by literature curation

Genes (18):
- AMFR (autocrine motility factor receptor)
- BAG6 (BAG cochaperone 6)
- CLTC (clathrin heavy chain)
- DERL1 (derlin 1)
- LCOR (ligand dependent nuclear receptor corepressor)
- MARCHF6 (membrane associated ring-CH-type finger 6)
- NHERF4 (NHERF family PDZ scaffold protein 4)
- PARK7 (Parkinsonism associated deglycase)
- PRKN (parkin RBR E3 ubiquitin protein ligase)
- PTEN (phosphatase and tensin homolog)
- RAD23A (RAD23 nucleotide excision repair protein A)
- RNF103-CHMP3 (RNF103-CHMP3 readthrough)
- SART3 (spliceosome associated factor 3, U4/U6 recycling protein)
- SELENOS (selenoprotein S)
- SPATA2 (spermatogenesis associated 2)
- SUMO1 (small ubiquitin like modifier 1)
- SYVN1 (synoviolin 1)
- VCP (valosin containing protein)
